Gene set: Glycoprotein hormone subunit beta, cystine knot
Species: Homo sapiens
Database: Harmonizome dataset InterPro Predicted Protein Domain Annotations
Link: https://www.ebi.ac.uk/interpro/entry/IPR006208
Set type: protein domain
Association: protein-protein domain associations by sequence similarity to domain signatures
Measurement: association by computational motif search

Genes (12):
CCN1, CGB1, CCN4, GPHB5, CCN6, FSHB, CCN3, LHB, CCN2, CGB3, TSHB, NDP
